spheroid
Homo sapiens, Harmonizome dataset GeneRIF Biological Term Annotations

Set type: biological term
Association: gene-biological term associations from literature-supported statements describing functions of genes
Measurement: association by literature curation

Genes (34):
- A2M (alpha-2-macroglobulin)
- ABCG2 (ATP binding cassette subfamily G member 2 (JR blood group))
- AKT1 (AKT serine/threonine kinase 1)
- BMI1 (BMI1 proto-oncogene, polycomb ring finger)
- CA9 (carbonic anhydrase 9)
- CCN2 (cellular communication network factor 2)
- CDH1 (cadherin 1)
- CXCL5 (C-X-C motif chemokine ligand 5)
- CXCL8 (C-X-C motif chemokine ligand 8)
- CYP19A1 (cytochrome P450 family 19 subfamily A member 1)
- ENG (endoglin)
- ETV5 (ETS variant transcription factor 5)
- FLT4 (fms related receptor tyrosine kinase 4)
- FYN (FYN proto-oncogene, Src family tyrosine kinase)
- HBEGF (heparin binding EGF like growth factor)
- IL6 (interleukin 6)
- ITGA6 (integrin subunit alpha 6)
- ITGB1 (integrin subunit beta 1)
- JAG1 (jagged canonical Notch ligand 1)
- LRP1 (LDL receptor related protein 1)
- MIR376C (microRNA 376c)
- MSI1 (musashi RNA binding protein 1)
- MYOT (myotilin)
- NOTCH3 (notch receptor 3)
- PROM1 (prominin 1)
- PROX1 (prospero homeobox 1)
- PTGS2 (prostaglandin-endoperoxide synthase 2)
- RELA (RELA proto-oncogene, NF-kB subunit)
- SLCO1B3 (solute carrier organic anion transporter family member 1B3)
- SPP1 (secreted phosphoprotein 1)
- TGFB1 (transforming growth factor beta 1)
- TLN1 (talin 1)
- TOR1A (torsin family 1 member A)
- WNT5A (Wnt family member 5A)
